Gene list: Homocystinuria
Species: Homo sapiens
Database: Harmonizome dataset DisGeNET Gene-Disease Associations
Description: An amino acid metabolic disorder that involves an accumulation of homocysteine in the serum and an increased excretion of homocysteine in the urine. (Human Disease Ontology, DOID_9263)
Link: https://www.disgenet.org/browser/0/1/0/C0019880
Set type: disease
Association: gene-disease associations curated from genetic association studies
Measurement: genetic association by data aggregation from genome-wide association and other genetic association studies

Genes (41):
ABCD4 ALDH7A1 ATXN3 BCHE CBS CYP7A1 DDC F3 F5 F8 FBN1 GOT1 GOT2 HRG IKZF2 LEP LMBRD1 LOC102724560 LOX MAT1A MMACHC MMADHC MMUT MTHFR MTR
MTRR NR1H4 PAEP PEMT PLG PRDX1 PROC SAA2 SCD SERPINC1 SERPIND1 TFPI TH THBD TYR VWF
